GO term: dehiscence
Species: Arabidopsis thaliana
Database: Gene Ontology annotations
Description: The opening of an anther, fruit or other structure, which permits the escape of reproductive bodies contained within it.
Identifier: GO:0009900
Parent terms: is a multicellular organismal reproductive process
Child terms with annotated genes: anther dehiscence (18); fruit dehiscence (13)
Aspect: biological process
Evidence codes: IEP expression pattern

Genes annotated directly (1):
- DMP7 (transmembrane protein, putative (DUF679 domain membrane protein 7)): involved in, IEP PMID:20712629

Further genes annotated to more specific terms (28):
- LOX4 (PLAT/LH2 domain-containing lipoxygenase family protein)
- AT4G19180 (GDA1/CD39 nucleoside phosphatase family protein)
- DTX35 (detoxifying efflux carrier 35)
- SWEET13 (Nodulin MtN3 family protein)
- NAC012 (NAC domain containing protein 12)
- MAN7 (Glycosyl hydrolase superfamily protein)
- ADPG1 (Pectin lyase-like superfamily protein)
- SHP1 (K-box region and MADS-box transcription factor family protein)
- QRT2 (Pectin lyase-like superfamily protein)
- COI1 (RNI-like superfamily protein)
- GH9B18 (glycosyl hydrolase 9B18)
- PGAZAT (polygalacturonase ADPG2-like protein)
- SWEET14 (Nodulin MtN3 family protein)
- AT2G02970 (GDA1/CD39 nucleoside phosphatase family protein)
- ARF2 (auxin response factor 2)
- GAMMA CA2 (gamma carbonic anhydrase 2)
- AGL15 (AGAMOUS-like 15)
- ACI1 (ALC-interacting protein 1)
- CSI1 (binding protein)
- DAD1 (alpha/beta-Hydrolases superfamily protein)
- NST1 (NAC (No Apical Meristem) domain transcriptional regulator superfamily protein)
- LOX3 (lipoxygenase 3)
- WOX13 (WUSCHEL related homeobox 13)
- bZIP1 (basic leucine-zipper 1)
- ATXR6 (TRITHORAX-RELATED PROTEIN 6)
- ALC (basic helix-loop-helix (bHLH) DNA-binding superfamily protein)
- SAF1 (F-box/RNI-like superfamily protein)
- AT5G05280 (RING/U-box superfamily protein)
